GO term: cellular response to folic acid
Species: Rattus norvegicus
Database: Gene Ontology annotations
Description: Any process that results in a change in state or activity of a cell (in terms of movement, secretion, enzyme production, gene expression, etc.) as a result of a folic acid stimulus.
Identifier: GO:0071231
Synonyms: response to folate; response to vitamin B9
Parent terms: is a response to folic acid; is a cellular response to vitamin; is a cellular response to nitrogen compound; is a cellular response to oxygen-containing compound
Aspect: biological process
Evidence codes: IEA electronic annotation; ISO sequence orthology

Genes annotated directly (2):
- Folr1 (folate receptor alpha): involved in, IEA; ISO
- Folr2 (folate receptor beta): involved in, IEA
